# sympathetic neuron projection guidance

Organism: Canis lupus familiaris
Source: Gene Ontology annotations
Aspect: biological process
Evidence codes: IEA electronic annotation

The process in which the migration of a sympathetic neuron projection is directed to a specific target site in response to a combination of attractive and repulsive cues.

Genes annotated directly (2):
- SEMA3F (semaphorin 3F): involved in, IEA
- NRP2 (neuropilin 2): involved in, IEA

Identifier: GO:0097491
Synonyms: sympathetic neuron process guidance; sympathetic neuron protrusion guidance; sympathetic neuronal cell projection guidance
Parent terms: is a neuron projection guidance
